Organism: Mus musculus
Source: CellMarker 2.0
Tissue: Ovary
Condition: normal

Marker genes (4):
- Amhr2 (anti-Mullerian hormone type 2 receptor): experiment (PMID 33351795)
- Itgam (integrin alpha M): experiment (PMID 31940494)
- Ly6g (lymphocyte antigen 6 family member G): experiment (PMID 31940494)
- Ptprc (protein tyrosine phosphatase receptor type C): experiment (PMID 31940494)

Cell type: Granulocyte, Ovary
Cell Ontology: CL:0000094
Papers: Mouse Ovarian Cancer Models Recapitulate the Human Tumor Microenvironment and Patient Response to Treatment. Cell reports 2020 (PMID 31940494) | Single-cell transcriptome landscape of ovarian cells during primordial follicle assembly in mice. PLoS biology 2020 (PMID 33351795)
